Organism: Homo sapiens
Source: Enrichr library PheWeb 2019
Set type: genes mapped to variants associated with a trait
Resource: http://pheweb.sph.umich.edu/

Genes (16):
ADGRL2, CD209, ELSPBP1, GRIA3, HERC1, IFNE, IGF2, LMNTD1, MAP3K7, MEX3B, PAEP, PBX1, PRKRIP1, RCL1, USP3, ZC3HC1

Set: Psychogenic disorder
